Organism: Drosophila melanogaster
Source: Gene Ontology annotations
Aspect: biological process
Evidence codes: IMP mutant phenotype

Genes annotated directly (1):
- CaMKII (Calcium/calmodulin-dependent protein kinase II): involved in, IMP PMID:29017032

Further genes annotated to more specific terms (3):
- CG9636 (uncharacterized protein)
- CG30392 (uncharacterized protein)
- CG5445 (uncharacterized protein)

GO term: negative regulation of cytokine production
Any process that stops, prevents, or reduces the rate of production of a cytokine.
Identifier: GO:0001818
Synonyms: down regulation of cytokine biosynthetic process; down regulation of cytokine production; down-regulation of cytokine biosynthetic process; down-regulation of cytokine production; downregulation of cytokine biosynthetic process; downregulation of cytokine production
Parent terms: is a regulation of cytokine production; is a negative regulation of gene expression; is a negative regulation of multicellular organismal process
Regulates: negatively regulates cytokine production
Child terms with annotated genes: negative regulation of cytokine production involved in immune response (1); negative regulation of type I interferon production (1); negative regulation of interleukin-1 production (1)
